GO term: regulation of organelle assembly
Species: Xenopus tropicalis
Database: Gene Ontology annotations
Description: Any process that modulates the frequency, rate or extent of organelle assembly.
Identifier: GO:1902115
Parent terms: is a regulation of organelle organization; is a regulation of cellular component biogenesis
Regulates: regulates organelle assembly
Child terms with annotated genes: regulation of cytoplasmic mRNA processing body assembly (3); regulation of centriole replication (10); regulation of cytoplasmic stress granule assembly (2); regulation of spindle assembly (6); regulation of kinetochore assembly (1); regulation of postsynaptic specialization assembly (2); regulation of cilium assembly (11); negative regulation of organelle assembly (9); positive regulation of organelle assembly (15); regulation of extracellular exosome assembly (1); regulation of autophagosome assembly (7)
Aspect: biological process
Evidence codes: IBA biological aspect of ancestor

Genes annotated directly: involved in, IBA (5):
- ezr (ezrin)
- LOC100485014 (merlin)
- msn (moesin)
- nf2 (NF2, moesin-ezrin-radixin like (MERLIN) tumor suppressor)
- rdx (radixin)

Further genes annotated to more specific terms (42):
alms1, tapt1, cep120, senp6, atg2a, rpgr, cep295, cntrob, odf2l, cpap, styxl1, cep76, tmem39a, snx4, pan3, sdc1, nat9, rcc1, usp10, snx30, herc1, mcidas, odf2, spice1, pan2,
tpr, saxo6, phf23, caskin1, lrrc4b, rab3gap1, cnot1, cdk5rap2, ppp1r35, dcdc2, ift88, entr1, c7h10orf90, cep97, plk4, rabl3, mtm1
